Organism: Homo sapiens
Source: DSigDB
Evidence: ChEMBL activity

Targets (1):
- ADORA1 (adenosine A1 receptor)

Compound: UNII-9Q765ZIF8L
